Structure: hyp9
Species: Caenorhabditis briggsae
Database: WormBase anatomy annotations
Description: Tail ventral hypodermis, 9th hypodermis cell
Identifier: WBbt:0004380
Parent terms: is a hypodermal cell; part of tail hypodermis

Genes expressed here (1):
- Cbr-catp-1 (Protein CBR-CATP-1): WBPaper00029059
